Gene list: RIX7
Species: Saccharomyces cerevisiae
Database: YeastEnrichr library PPI Hubs BioGRID 2018
Set type: interaction partners of the named gene

Genes (64):
- AMN1 (Amn1p)
- AXL2 (Axl2p)
- BRX1 (ribosome biogenesis protein BRX1)
- CCR4 (CCR4-NOT core exoribonuclease subunit CCR4)
- CIC1 (Cic1p)
- CRM1 (exportin CRM1)
- DHH1 (DExD/H-box ATP-dependent RNA helicase DHH1)
- FPR4 (peptidylprolyl isomerase FPR4)
- GCN5 (histone acetyltransferase GCN5)
- GIS2 (mRNA-binding translational activator GIS2)
- HHT1 (histone H3)
- HHT2 (histone H3)
- HRT1 (SCF ubiquitin ligase complex subunit HRT1)
- HSP104 (chaperone ATPase HSP104)
- IMH1 (Imh1p)
- KIN82 (putative serine/threonine protein kinase KIN82)
- MAK21 (RNA-binding ribosome biosynthesis protein MAK21)
- MCK1 (serine/threonine/tyrosine protein kinase MCK1)
- MEC3 (Mec3p)
- MPT5 (Mpt5p)
- NIP7 (ribosome biosynthesis protein NIP7)
- NOC2 (mRNA-binding ribosome synthesis protein NOC2)
- NOC4 (ribosome biosynthesis protein NOC4)
- NOP15 (rRNA-binding ribosome biosynthesis protein NOP15)
- NOP7 (mRNA-binding ribosome synthesis protein NOP7)
- NSA1 (ribosome biosynthesis protein NSA1)
- PEX19 (Pex19p)
- PFK27 (6-phosphofructo-2-kinase)
- PUF6 (Puf6p)
- RAX2 (Rax2p)
- REB1 (DNA-binding protein REB1)
- RGT2 (glucose sensor)
- RIC1 (Ric1p)
- RIX7 (putative AAA family ATPase RIX7)
- RPA135 (DNA-directed RNA polymerase I core subunit RPA135)
- RPA190 (DNA-directed RNA polymerase I core subunit RPA190)
- RPC82 (DNA-directed RNA polymerase III subunit C82)
- RPF2 (rRNA-binding ribosome biosynthesis protein RPF2)
- RPL13B (60S ribosomal protein eL13 RPL13B)
- RPL20A (60S ribosomal protein eL20 RPL20A)
- RPL2A (60S ribosomal protein uL2 RPL2A)
- RPL3 (60S ribosomal protein uL3 RPL3)
- RPL7A (60S ribosomal protein uL30 RPL7A)
- RPL7B (60S ribosomal protein uL30 RPL7B)
- RPL8B (60S ribosomal protein eL8 RPL8B)
- RPS18A (40S ribosomal protein uS13 RPS18A)
- RPT6 (proteasome regulatory particle base subunit RPT6)
- RRP17 (rRNA-processing protein RRP17)
- RRP5 (Rrp5p)
- RVB1 (RuvB family ATP-dependent DNA helicase pontin)
- RVB2 (RuvB family ATP-dependent DNA helicase reptin)
- SBP1 (Sbp1p)
- SGF73 (deubiquitination module subunit SGF73)
- SPB4 (ATP-dependent RNA helicase SPB4)
- SPT21 (Spt21p)
- SPT7 (SAGA histone acetyltransferase complex subunit SPT7)
- SSB2 (Hsp70 family ATPase SSB2)
- SST2 (GTPase-activating protein SST2)
- TIF4631 (translation initiation factor eIF4G)
- TRX1 (thioredoxin TRX1)
- TRX2 (thioredoxin TRX2)
- VAM6 (Vam6p)
- YLR035C-A (gag-pol fusion protein)
- YTM1 (Ytm1p)
